GOBP_REGULATION_OF_STORE_OPERATED_CALCIUM_CHANNEL_ACTIVITY
Mus musculus, MSigDB 2026.2.Mm, GO biological process

regulation of store-operated calcium channel activity

Exact source: GO:1901339

Members (11):
Asph, Bmp4, Casq1, Cracr2a, Pla2g6, Plcg1, Plcg2, Stim1, Stim2, Stimate, Ubqln1
